monocyte activation (GO:0042117)
Homo sapiens, miEAA, GO Annotations indirect mature

microRNAs (118):
- hsa-let-7c-3p
- hsa-miR-1-3p
- hsa-miR-100-5p
- hsa-miR-103a-3p
- hsa-miR-105-5p
- hsa-miR-1180-5p
- hsa-miR-1181
- hsa-miR-1207-5p
- hsa-miR-122-5p
- hsa-miR-1228-3p
- hsa-miR-1229-3p
- hsa-miR-1252-3p
- hsa-miR-125a-5p
- hsa-miR-126-3p
- hsa-miR-126-5p
- hsa-miR-1264
- hsa-miR-1277-5p
- hsa-miR-128-3p
- hsa-miR-130a-3p
- hsa-miR-130b-3p
- hsa-miR-140-5p
- hsa-miR-1468-3p
- hsa-miR-148a-3p
- hsa-miR-148b-3p
- hsa-miR-152-3p
- hsa-miR-155-5p
- hsa-miR-184
- hsa-miR-185-5p
- hsa-miR-190a-3p
- hsa-miR-19a-3p
- hsa-miR-19b-3p
- hsa-miR-208a-5p
- hsa-miR-208b-5p
- hsa-miR-218-5p
- hsa-miR-22-3p
- hsa-miR-223-5p
- hsa-miR-23a-3p
- hsa-miR-26b-5p
- hsa-miR-27b-5p
- hsa-miR-30a-3p
- hsa-miR-30a-5p
- hsa-miR-30b-5p
- hsa-miR-30c-5p
- hsa-miR-30d-3p
- hsa-miR-30d-5p
- hsa-miR-30e-3p
- hsa-miR-30e-5p
- hsa-miR-3135b
- hsa-miR-32-5p
- hsa-miR-320a-3p
- hsa-miR-329-3p
- hsa-miR-335-3p
- hsa-miR-335-5p
- hsa-miR-33a-5p
- hsa-miR-34a-5p
- hsa-miR-362-3p
- hsa-miR-3646
- hsa-miR-367-5p
- hsa-miR-3671
- hsa-miR-373-3p
- hsa-miR-3941
- hsa-miR-4276
- hsa-miR-4306
- hsa-miR-431-5p
- hsa-miR-448
- hsa-miR-4480
- hsa-miR-4495
- hsa-miR-449a
- hsa-miR-4517
- hsa-miR-451a
- hsa-miR-451b
- hsa-miR-4520-5p
- hsa-miR-4639-5p
- hsa-miR-4644
- hsa-miR-4666a-5p
- hsa-miR-4693-3p
- hsa-miR-4799-5p
- hsa-miR-484
- hsa-miR-486-5p
- hsa-miR-497-3p
- hsa-miR-5011-5p
- hsa-miR-505-3p
- hsa-miR-511-3p
- hsa-miR-512-3p
- hsa-miR-512-5p
- hsa-miR-5192
- hsa-miR-5195-5p
- hsa-miR-526b-5p
- hsa-miR-543
- hsa-miR-548aj-5p
- hsa-miR-548aw
- hsa-miR-548f-5p
- hsa-miR-548g-5p
- hsa-miR-548x-5p
- hsa-miR-556-5p
- hsa-miR-5580-5p
- hsa-miR-561-3p
- hsa-miR-577
- hsa-miR-578
- hsa-miR-603
- hsa-miR-607
- hsa-miR-633
- hsa-miR-649
- hsa-miR-6507-3p
- hsa-miR-655-3p
- hsa-miR-6821-5p
- hsa-miR-6882-3p
- hsa-miR-6894-5p
- hsa-miR-7114-3p
- hsa-miR-7154-3p
- hsa-miR-765
- hsa-miR-766-5p
- hsa-miR-7847-3p
- hsa-miR-7853-5p
- hsa-miR-8485
- hsa-miR-9-5p
- hsa-miR-92a-3p
- hsa-miR-92b-3p
